# Highly expressed in T lymphocyte

Organism: Rattus norvegicus
Source: miEAA, Cellular miRNAome Highly expressed mature

microRNAs (11):
rno-miR-142-5p, rno-miR-181a-5p, rno-miR-191a-5p, rno-let-7i-5p, rno-miR-92a-3p, rno-miR-148a-3p, rno-let-7g-5p, rno-let-7f-5p, rno-miR-21-5p, rno-miR-150-5p, rno-let-7c-5p
